# Senior-Loken syndrome 6

Organism: Xenopus laevis
Source: Alliance of Genome Resources disease annotations
Evidence codes: IEA electronic annotation

A Senior-Loken syndrome characterized by the association of nephronophthisis resulting in end-stage renal disease in the second decade of life with retinal degeneration that has material basis in homozygous mutation in the NPHP6 gene on chromosome 12q21.

Associated genes (1):
- cep290.L (centrosomal protein 290 L homeolog): implicated via orthology, IEA based on CEP290 (Hsa)

Identifier: DOID:0061280
Synonyms: SLSN6
Parent terms: is a Senior-Loken syndrome
